# negative regulation of response to endoplasmic reticulum stress

Organism: Bos taurus
Source: Gene Ontology annotations
Aspect: biological process
Evidence codes: IEA electronic annotation; ISS sequence or structural similarity

Any process that stops, prevents or reduces the frequency, rate or extent of a response to endoplasmic reticulum stress.

Genes annotated directly (5):
- NR1H3 (nuclear receptor subfamily 1 group H member 3): involved in, ISS; IEA
- LPCAT3 (lysophosphatidylcholine acyltransferase 3): involved in, IEA; ISS
- WFS1 (wolframin ER transmembrane glycoprotein): involved in, IEA
- NR1H2 (nuclear receptor subfamily 1 group H member 2): involved in, ISS
- ALOX5 (arachidonate 5-lipoxygenase): involved in, IEA

Further genes annotated to more specific terms (18):
- A0A3Q1LVG5
- AKT1 (AKT serine/threonine kinase 1)
- ATAD3A (ATPase family, AAA domain containing 3A)
- ATF6B (activating transcription factor 6 beta)
- CREB3 (cAMP responsive element binding protein 3)
- DDRGK1 (DDRGK domain containing 1)
- HSPA5 (heat shock protein family A (Hsp70) member 5)
- LRRK2 (leucine rich repeat kinase 2)
- PARK7 (Parkinsonism associated deglycase)
- PTPN1 (protein tyrosine phosphatase non-receptor type 1)
- SGTA (small glutamine rich tetratricopeptide repeat co-chaperone alpha)
- SVIP (small VCP interacting protein)
- SYVN1 (synoviolin 1)
- UBXN1 (UBX domain protein 1)
- UBXN2A (UBX domain protein 2A)
- UFL1 (UFM1 specific ligase 1)
- USP14 (ubiquitin specific peptidase 14)
- USP25 (ubiquitin specific peptidase 25)

Identifier: GO:1903573
Synonyms: down regulation of cellular response to endoplasmic reticulum stress; down regulation of ER stress response; down regulation of response to endoplasmic reticulum stress; down regulation of response to ER stress; down-regulation of cellular response to endoplasmic reticulum stress; down-regulation of ER stress response
Parent terms: is a negative regulation of cellular process; is a negative regulation of response to stimulus; is a regulation of response to endoplasmic reticulum stress
Regulates: negatively regulates response to endoplasmic reticulum stress
Child terms with annotated genes: negative regulation of endoplasmic reticulum unfolded protein response (8); negative regulation of endoplasmic reticulum stress-induced intrinsic apoptotic signaling pathway (6); negative regulation of ERAD pathway (7)
